Organism: Macaca mulatta
Source: Gene Ontology annotations
Aspect: biological process
Evidence codes: IEA electronic annotation

Genes annotated directly (2):
- METTL1: involved in, IEA
- TRDMT1: involved in, IEA

GO term: tRNA stabilization
Prevention of degradation of tRNA molecules.
Identifier: GO:0036416
Parent terms: is a regulation of tRNA stability; is a RNA stabilization; is a negative regulation of tRNA catabolic process
